Organism: Homo sapiens
Source: Harmonizome dataset TargetScan Predicted Nonconserved microRNA Targets
Set type: microRNA
Association: target gene-microRNA associations predicted using nonconserved miRNA seed sequences
Measurement: association by computational motif search

Genes (504):
TMEM67, WDR49, NARS2, DMXL1, CYCS, SUMO1, CSF2RA, EREG, PRKAA1, SLC35G2, DNAJC1, SLC41A2, OSBPL8, MRPS30, C15orf61, PNPLA8, RIC8B, PLEKHM3, PGRMC2, UGT8, RET, ZNF518A, COCH, DCAF12L2, LTN1,
IL36B, CLEC7A, ARHGEF17, HTATSF1, C17orf67, ZNF304, PAK5, PURB, RBBP7, ZNF853, CSTF2T, SLC24A5, KCNK2, NWD1, EPHX2, ABCB10, DSG4, FYB2, TSHR, ENPP5, NCAM2, SEPTIN9, WDFY3, PI4K2A, APOBEC4,
ZFP30, STBD1, SARAF, TDRP, RBM48, BLZF1, STRIP2, PAX9, COX15, ZNF695, GPBP1L1, DARS2, ACKR5, PCDH7, IARS2, RASSF8, TMEM71, CEP20, USP9X, IFT80, VMP1, ST6GALNAC5, TAFA4, ERI1, HMGA2,
BNC1, MIS18BP1, IER3IP1, ADGRG6, GKN1, ANO6, CDH1, ZNF615, ARRDC4, SRSF9, TPM1, C8orf33, LRRC2, LPAR1, KRT6A, MACROD2, TOX3, ZC3H15, FMN1, TRPC6, PLCXD3, METTL21C, WBP2NL, NIF3L1, EIF2AK2,
HPS5, ADAM18, PATZ1, SF1, PUM3, ZNF605, ROBO2, FAM114A2, MYO7A, ACLY, WDR12, ANGPTL1, SEC23B, VAMP4, NBPF14, H2BC12, TRIM55, XKR5, RANBP3L, CC2D2A, NOD1, FRY, VCPIP1, CNGA3, COBL,
CR1, ERAP1, GATC, SERPINB11, SLC17A8, RP1L1, NCOA1, PRPF39, PDE6A, CEPT1, KDM5C, CLEC14A, CCDC89, CYP1B1, PFDN4, DCAF17, BTN3A1, PLK2, TMEM184C, SMC1A, COL19A1, COL5A2, EIF5A2, RIPK1, PLSCR5,
THPO, KL, DEPTOR, CEP85L, NUFIP1, MOSPD1, RTL8B, DSG1, ACER3, SYNPO2, PTPRK, FOXO1, MDGA2, TTC14, ZNF670, SYCE1, PYROXD1, ATP12A, MEST, H6PD, CACNB4, GTF2A2, ZNF718, IDE, DEMA1,
EMC1, ZNF880, TMEM130, LOC100132146, RFLNB, ELMO3, DCAF4, ZNF440, SPATA31A6, BTN3A2, ARF6, CISD2, FBXO33, CHRM2, TMOD1, NEK9, SLC22A1, AMD1, ISCA1, RGL1, NIPA2, SNX3, SVEP1, TSPAN5, ANKRD55,
RELN, WRAP73, MGAT2, SEMA6A, RPS29, ZNF596, PCYT1B, ZNF90, GABRA4, BANK1, THRSP, SLC6A15, FRA10AC1, C4orf46, ELOVL6, NSUN2, CALCA, TAFA1, PGM2, SEC62, OLR1, BRMS1L, CSTF3, RGS7, ZNF658,
APOL3, BFAR, PLK3, SELENOI, ARLN, BMPR1B, TRMT1L, PCGF3, ZFAND6, ACSL4, UBA3, SNX4, TMEM106C, GLIS1, ZNF180, HLA-DRB4, TSTD2, TMEM161B, GLI2, SERPINA10, ANXA11, ZNF862, PKD2, GALNT3, MEOX2,
AK2, CACTIN, USP29, ZC3HAV1L, GPR12, PRDX6, AP1S2, KCNJ3, RECQL4, VEGFD, PATE2, HPSE2, SPECC1, ITGA2, SAXO2, ARPC5, PABIR3, PGP, PLEKHG1, NELL2, HOXC8, CYB5R4, CD40, C10orf67, ABHD10,
NOL9, IQGAP1, CNTN3, PHTF1, LYST, PWWP2A, PDCD6IP, TGFBI, TRMT5, LMNTD1, MTERF1, ZNF236, RUNX1, ZNF24, MED17, SPIN4, CHDH, SSC5D, SPG7, HVCN1, CNGB3, MANF, CPE, LRRFIP2, DOCK7,
ALG2, KCNH8, HTN3, PPP1R12A, ABLIM2, HLA-DRB3, EFHD2, HLA-DRB5, TMED5, RDH11, RAB5A, SERPINA9, ADAM12, ZBED4, ZNF547, MAP3K1, CST9, MIS12, WDR47, CDC25C, BTN3A3, HEATR1, WARS2, IL17C, ITPR1,
WDR88, MBNL3, OCRL, SPATA31A1, PTGIR, CCDC59, TANC1, ZDBF2, SCPEP1, LRRC1, FUT4, CBFA2T3, PARK7, ABCD3, SPATA31A5, TRUB2, PLA2G2A, ZDHHC2, C11orf52, MAP10, OGFOD1, GCC1, HLA-DRB1, SPATA31A3, SPATA31A7,
EIF1AX, ADTRP, ZNF324B, STAM, H2AZ1, SLC15A2, FOSL2, ANP32B, PTPRH, ZFP90, FASTKD3, RNF43, LRRC55, KIAA0753, TM2D3, TM2D2, STAT3, POLR3G, TRIP11, TPMT, TIMM21, DDI1, HHLA1, SNED1, RFX3,
SACS, NSUN5, BRD3, FBXO42, C8orf34, LOC100505549, CREBBP, GCNA, IFT140, SLC9C1, ATP6V1D, C6orf62, SACM1L, CEACAM7, ZNF737, PIK3R1, AKTIP, DBT, HSPA4L, TXNDC12, ANKHD1, PEPD, CYP4F22, SERINC3, BTBD8,
NSFL1C, HRK, PCDH11X, C2orf68, ACACB, ZNF234, C2CD4C, DPY30, GTPBP1, CCDC34, DSC1, ZNF418, RBMX2, ZNF528, UNG, MIPOL1, WDR33, XYLT1, APOBEC2, CAPN14, BSPRY, PIGR, MCMBP, ZNF765, KIN,
EPCIP, ZNF571, ELF3, RAD51, NMUR1, GPATCH2L, TCEAL3, PNPLA1, THEMIS2, LRRC4, ELP4, APRG1, TRPC1, ABCB5, CFAP58, TMEM260, MRPL11, MRPL19, PHF3, POGK, RIF1, CHLSN, RAC1, ATXN10, CCDC142,
CAPN13, MED20, ZNF215, IPO5, CYBC1, AXIN2, NFX1, SRSF2, IRX1, NRG1, BRD10, TRMT10C, SCML2, UBE3B, PWWP3B, MAK16, UTP25, KCNC3, ADGRE2, DEFA4, ANAPC7, CPEB3, ZNF835, SSH1, PSD2,
CA8, TGDS, TOMM20, NF1, HEPACAM2, NEB, ATP8B1, DCTN4, GUCA2A, TOR1AIP2, SPOP, DUSP26, ARHGAP20, CMC4, SEMA3E, ZNF782, ZNF629, MUC7, HERC4, MAPK13, PADI3, FOXO4, LYN, CD80, STARD4,
WNK3, ADGRF2P, PDE7A, ARHGAP19

Gene list: hsa-miR-544
microRNA 544a. microRNAs (miRNAs) are short (20-24 nt) non-coding RNAs that are involved in post-transcriptional regulation of gene expression in multicellular organisms by affecting both the stability and translation of mRNAs. miRNAs are transcribed by RNA polymerase II as part of capped and polyadenylated primary transcripts (pri-miRNAs) that can be either protein-coding or non-coding. The primary transcript is cleaved by the Drosha ribonuclease III enzyme to produce an approximately 70-nt stem-loop precursor miRNA (pre-miRNA), which is further cleaved by the cytoplasmic Dicer ribonuclease to generate the mature miRNA and antisense miRNA star (miRNA*) products. The mature miRNA is incorporated into a RNA-induced silencing complex (RISC), which recognizes target mRNAs through imperfect base pairing with the miRNA and most commonly results in translational inhibition or destabilization of the target mRNA. The RefSeq represents the predicted microRNA stem-loop. [provided by RefSeq, Sep 2009] (NCBI Entrez Gene Database, 664613)
Link: http://www.targetscan.org/cgi-bin/targetscan/vert_70/targetscan.cgi?mirg=hsa-miR-544
